Marshall syndrome
Mus musculus, Alliance of Genome Resources disease annotations

An ectodermal dysplasia characterized by hypoplasia of the maxilla, nasal bones, and frontal sinuses, as well as calvarial thickening, myopia, early-onset cataracts, and sensorineural hearing loss that has material basis in heterozygous or homozygous mutation (most frequently affecting splice sites) in the COL11A1 gene on chromosome 1p21.1. Mutations, typically null, in the COL11A1 gene may also cause Stickler syndrome.

Identifier: DOID:0111510
Synonyms: deafness, myopia, cataract, saddle nose-Marshall type; MRSHS
Parent terms: is a sensorineural hearing loss; is a ectodermal dysplasia; is a osteochondrodysplasia; is a cataract; is a Craniofacial Abnormalities
Evidence codes: IEA electronic annotation

Associated genes (1):
- Col11a1 (collagen, type XI, alpha 1): implicated via orthology, IEA based on COL11A1 (Hsa)
